# cell proliferation in forebrain

Organism: Homo sapiens
Source: Harmonizome dataset GO Biological Process Annotations 2015
Set type: biological process

The creation of greater cell numbers in the forebrain due to cell division of progenitor cells. (Gene Ontology, GO_0021846)

Genes (13):
- EMX2 (empty spiracles homeobox 2)
- WNT7A (Wnt family member 7A)
- ARX (aristaless related homeobox)
- GLI3 (GLI family zinc finger 3)
- WNT3A (Wnt family member 3A)
- SIX3 (SIX homeobox 3)
- FGF8 (fibroblast growth factor 8)
- LHX5 (LIM homeobox 5)
- FABP7 (fatty acid binding protein 7)
- KIF14 (kinesin family member 14)
- ZEB2 (zinc finger E-box binding homeobox 2)
- RRM1 (ribonucleotide reductase catalytic subunit M1)
- DISC1 (DISC1 scaffold protein)

Link: http://amigo.geneontology.org/amigo/term/GO:0021846
